phosphatidic acid transfer activity
Candida albicans SC5314, Gene Ontology annotations

Removes a phosphatidic acid from a membrane or a monolayer lipid particle, transports it through the aqueous phase while protected in a hydrophobic pocket, and brings it to an acceptor membrane or lipid particle. Phosphatidic acid refers to a glycophospholipids with, in general, a saturated fatty acid bonded to carbon-1, an unsaturated fatty acid bonded to carbon-2, and a phosphate group bonded to carbon-3.

Identifier: GO:1990050
Synonyms: intermembrane PA transfer activity; phosphatidic acid carrier activity
Parent terms: is a phospholipid transfer activity
Aspect: molecular function
Evidence codes: IBA biological aspect of ancestor

Genes annotated directly (3):
- CAALFM_C401140CA (uncharacterized protein): contributes to, IBA
- CAALFM_C407140WA (uncharacterized protein): enables, IBA
- CAALFM_CR09620CA (uncharacterized protein): enables, IBA
